Kinase: CLK2 (CDC like kinase 2)
Organism: Homo sapiens
Source: KEA3, PhosD.All library
Content: substrates predicted by PhosD

Predicted substrates (916):
TNPO1 DMC1 CSRP1 RBM26 DICER1 MEX3D UBQLN4 HIF1A WNK1 SRSF10 SP1 STK38 BCL3 SMAD6 TAF1 FMNL1 CSNK1A1 XPO6 GAS7 DHX38 SYK TNK2 UPF3A HOXC10 MTA2
PBK RAPSN NTRK2 ITSN1 IPO7 EPAS1 KIN SRBD1 SMAD5 CSNK2A2 HGH1 PKP2 KPNA1 NEK6 CHD4 CTNNBL1 PSG9 MST1R NSD2 RANGAP1 CDK12 DDX50 IGFBP3 ZSCAN18 ATF7IP
PHOX2A PRKCD TRIM33 SASH3 CSK RPA3 PRKCB YWHAQ DDX17 PLCG1 PABPC4 RBFOX2 LINGO1 HEATR3 TARDBP PSMD10 NEDD9 JAK2 HNRNPH2 CRKL YWHAB PTPN7 CHEK1 MCM4 TFE3
PRKDC TTF2 PLCG2 HNRNPH1 CDK6 TGFBR1 HTT MARK1 COP1 RBM39 CAMK1 NAPA RAD23B POU5F1 NTPCR HLTF TRIP6 NEBL WRN CSTF2 RAF1 RASA1 CELF1 CDC16 MAPK6
BMPR2 ASB14 RIPK2 NBN PRKG1 ANKRD13A MARK3 MAP2K3 KPNA2 ARRB2 UBASH3A TTI2 SMARCA2 PAX6 RBMX PTPRS RNF11 DARS1 GATA2 MAP3K7 RBM48 PPP1CA KLC3 EIF5 SNIP1
CAMKK2 PRKAA1 PRKCA RBM10 LRIG1 HNRNPU PPP6C CWC22 SNRNP200 AP3D1 DNMT1 PTPN18 LASP1 SMARCC1 AKT1 PSG2 BBX PPP2R1B HNRNPUL1 WBP4 BMX CSNK1G2 SF3B1 TLX2 LIN28B
ASCC2 ARMC8 FMR1 MAP4K1 CIP2A HNRNPR SUZ12 PSTPIP1 POT1 BRAF PPP1R13L TBK1 NCOA1 RFC3 PIK3CB ZNF496 MARK2 LIMCH1 PCBP2 TCF3 RECQL CSNK2A1 DIDO1 MECOM CLK2
RPA4 CHTF18 SORBS2 PLK1 RPAP3 PNKP RFC1 DYNC1H1 ZBTB16 AIRE PABPC1 AIP HNRNPA1 MAP3K12 PASK ATM CDK7 GRB2 NXF1 IPO4 MAP3K14 KHDRBS3 MAP2K2 FANCM JUP
ZBTB1 CPSF4 HCK ZNF521 ERBB3 MAP3K1 LIG4 FUS CTNND1 USP9X SIX3 BCL11B KLF5 ZNF274 USP49 IFT88 ERBB4 DDX3X SRPK2 TP53 GHR ROS1 ARHGEF5 N4BP2 KPNB1
DDX1 XRCC6 SKIL FOXP1 PIM1 JAK3 POLDIP3 SMG1 UBASH3B RNF2 ATR IKBKE SUB1 RABGEF1 MDC1 EPHA2 MMS19 SGK1 PTK2 RPS11 HUWE1 KHDRBS2 SRSF6 TGFBR2 HIPK3
U2AF2 SRC TP73 PRKACB BCAR1 JAK1 PIAS2 SREBF2 HNRNPAB XPO5 FKBP4 STAT5A HDLBP LEF1 DDX21 SREK1 CHD7 SLA RMND5B TERF2IP GCN1 ALYREF VAV3 ELAVL1 ZNF638
BRCA1 DDX5 CTTN CEACAM1 PSMC4 STUB1 GSK3A MAP3K5 IGF1R TRAF4 APC RUNX1 DAXX SH3GL3 ZMIZ1 SRSF2 PTPRB CTNNB1 SCYL2 ZNF212 DHX9 NUAK2 PPP1R10 LYN NCBP1
XPO4 PPIE NFKBIE VCP DDX20 PTPN1 FES ANKS1A AP1G1 SRPK3 CHEK2 SAMSN1 HELQ DUSP3 XPO7 NUFIP1 SETDB1 NIPBL ITSN2 KLF1 TRA2B STOM ZNF827 TRIM55 VCAM1
CAMK4 RANBP2 NCAPG2 GRK5 YWHAG EP400 TTC27 RIOK1 PIAS4 CDK18 CAMK1D AKT2 ARAF STIP1 SAAL1 MEX3C DOCK4 SF3A3 LTN1 HNRNPD BLK DNAAF5 FHL2 PIK3R2 IRF7
MAPK7 MARK4 NTRK3 CD2AP NOTCH4 RPL8 AURKA GRK2 PSMD2 U2SURP PPP2R5E ZNF10 TEX10 NFKBIB PPP1CB TRIM28 POU2F1 AHR MNAT1 PPP5C MAPK14 TAB2 TRIP12 XPOT PIK3CA
PRKCE PSMC6 HIC1 TRAF6 MAPK8IP1 SMAD9 KDM1A RAVER1 ZNF423 RUVBL2 RIPK1 HNRNPA3 NBEAL2 SMARCC2 RUNX2 DDX42 RPA1 RAD51 PPP4C RNPS1 MTOR AURKB RPA2 ZNF30 RIMS1
YWHAE MAPK1 MCM6 OTUB1 HNRNPDL BIRC3 DNMT3B CBL IPO8 CDK1 AP2B1 ZFR MAPK13 CLTC MAPKAPK2 RALY SOX12 NKX2-5 IFIT2 TRIM25 STAT1 DYRK1B HDAC6 ZFYVE9 TJP1
ZFPM2 NLK SMAD7 MELK CPSF7 COPG1 RELB RFC5 KPNA3 SRSF9 BMI1 MAPK9 TGFB1I1 RFWD3 PSMC3 PSMC1 ZNF2 RMDN3 RNF213 PPARGC1A KHDRBS1 LATS2 SMAD3 NUP153 SMARCA4
ARNT TNIK LCK TAF15 SFN MAP2K4 MET MNMIP1 LRSAM1 PPP1R8 FN1 MYOD1 PAK1 NUCLEOLIN ZNF354A STK26 MTREX TRIP10 PIK3C2A EP300 TTI1 USP16 INSR PSMC2 DMAP1
MAP2K1 LRRK2 STAT5B PTPN23 GIT2 RSPH14 TNFAIP3 PRKD1 EPS8 DLX1 AKAP1 MATR3 RNF185 HAND2 IRF5 EIF4B SIK1 EIF5A PDS5A CKAP5 NOTCH1 EGFR MON2 PAK2 ZNF140
TRIM63 PTK2B MYC RBM15 NTRK1 SF3B2 NOXA1 RPS6KA3 ZRANB2 LRP1 RIPK3 DUSP10 CTCF INO80 LIN28A DDX18 BZW2 CBLB HNRNPF ABL2 GSK3B NFKB1 RIOK3 AP1G2 RFC2
UHRF1 EIF2S1 ZNF133 TRPV1 PAX3 EIF4A3 PRPF19 HNRNPCL1 CAMK2G IFNAR1 SH3GLB1 MRE11 YBX3 CAND1 HNRNPL RBM4 PTPRJ ASB17 KANK1 SEL1L ANKRD28 NCK2 ABCA1 MCM7 PTPN22
SRSF3 SMARCAD1 THADA CAMKK1 MAPK3 REST SFPQ HNRNPA2B1 NCOA3 CDK14 PACSIN1 STK35 PRKCZ FER MAPK8 PIAS3 OSTF1 HNRNPC PTPRF XPA MSI2 RBM23 ZNF331 SYNCRIP ABCB1
RUSC2 CDK5 CLK4 SRSF11 SAFB ATF2 PPP4R3B EIF2B5 ZNF408 PIK3R1 SPG7 SH3GL2 ERCC6 TERF1 NEK1 GATA4 MYO1E RBM25 KLF8 GRAP2 IPO5 NXF3 PTPN13 PRPF6 ING1
ZNF689 RPS24 CIRBP NFKB2 GRAP ZNF626 SRPK1 LATS1 ZNF8 AKAP13 SOX2 PPP2CA ALCAM PRKD2 RAP1GDS1 IRF3 DNMT3A SMARCAL1 PTPN12 RBM14 DDX46 SYMPK ZNF420 RPL24 ANKRD13B
LTK MTA1 DYRK1A PHB2 FHL3 LIMA1 CFTR TRIM32 ATP6V1H CBLC SNX9 RBM7 NCK1 NXPE4 FGR PARP12 MDM4 CHD1L ING3 AP1B1 RBM41 HGS DYRK2 NCOA2 SORBS3
SF3B4 DHX36 SCAF11 HMGB1 CLK1 MYO1F EEF2K YY1 SAFB2 RIMS2 BCL11A CDK20 YES1 NKX3-2 CREBBP PKP3 U2AF1 STK24 FUBP3 HINFP DDX39B LMO4 ZNF384 YWHAH REL
WT1 SRSF4 MEX3B NF1 ANKS1B HCFC1 ROR1 ABL1 IPO13 IKZF4 VAC14 TOR4A TYK2 UHRF2 CSNK1A1L FRK HMG20A RPH3AL HLCS RUNX3 NRG1 TRIM46 ZBTB25 STK38L PRKACA
KCNJ12 PPP2R1A NCAM1 SLA2 STAT4 HNRNPM DDX60 TOE1 CDKN2A STAT2 MYB RCOR1 CNOT9 RBM27 SMAD2 PIK3C2B WAPL RCHY1 SH3KBP1 ZNF382 LRRK1 FYCO1 AKAP8 NONO HNRNPK
ZRSR2 RBBP6 CACNB2 SREBF1 PSMC5 IPO11 BAHD1 ORC1 ZMYM2 TRRAP PRKCG BSPRY MAP3K3 LIMK1 MAPK8IP2 SCAF4 DAZAP1 RUVBL1 AMFR MCM2 CDC27 CDC5L AP2A2 TSSK3 ZC3H13
CSNK1D ICAM1 MCRS1 NFX1 SQSTM1 SMAD4 RELA VAV2 DHX15 RIC8A MAX RPH3A KDM6B PTBP2 ZNF350 TNC TNPO2 CDK16 PRKACG FLNA COPS2 PDGFRB ITK HNRNPA0 HAND1
PIK3C3 PDGFRA SRSF5 ZAP70 CNTN2 POLR2J TRA2A PCBP1 RPS6KA5 TTN ULK2 RBM8A TSC2 HLA-B XPO1 DDX23 PPP2R5C CRK ATXN10 PTBP1 CSNK1E MKRN3 PACSIN3 YBX1 PHB1
PUF60 STAT3 XAB2 BAIAP2 PIAS1 ZNF74 RBM22 MAST1 TNPO3 MIDEAS BTK TRAF2 SKI BIRC2 PMS1 PPP1CC HOXC8 RNF126 PML RNF111 NCOR1 FKBP5 RFC4 FHL1 TRIM24
TIAL1 EHMT2 SF3B6 ZDHHC17 SPTAN1 AP2A1 CHD3 GPN1 PPP1R12A POLR2H STK11 FKBP8 FANCG PTPN11 SH3GL1 CRNKL1 BLM FYN HIPK2 RAD23A LMO7 UPF2 OXSR1 SNRNP70 NFKBIA
UPF3B ARFGEF1 ERBB2 SRSF1 SNCAIP TBP RAI14 PCBP3 ZNF3 ESRP2 ARRB1 SMARCA5 BARD1 CLK3 RPS6KB1 RIOK2 DTX3L PSMD1 CDK2 FLRT3 SARNP VRK1 CHD5 CSE1L TP63
OTUD7B STAM2 EZH2 ZHX1 SMAD1 STAT6 HOXA9 ZNF224 CLTCL1 YWHAZ SP100 ZEB2 PRKCI DPF2 RNF115 EIF2AK4 ZFP57 RET CDK9 ZNF197 IGFBP5 PTK6 TOPORS PDPK1 EWSR1
SF3A2 SRCAP ACIN1 VAV1 EIF2AK2 ARHGEF7 TES ACVR1B EPOR SRSF7 PACSIN2 IPO9 WDHD1 PTPN6 LIG3 BRIP1
